Gene set: ZNF148
Organism: Homo sapiens
Source: Harmonizome dataset JASPAR Predicted Human Transcription Factor Targets 2025
Set type: transcription factor
Association: target gene-transcription factor associations predicted using known transcription factor binding site motifs
Measurement: association by computational motif search
zinc finger protein 148.  (NCBI Entrez Gene Database, 7707)
Link: https://ncbi.nlm.nih.gov/gene/7707

Genes (2500):
ZNF200, TBCD, SLC25A6, TUBGCP2, TTLL12, MIA3, CST3, POFUT2, RNF212, KLHL21, BSPH1, SHANK1, CDC42EP5, LRRC4B, TLE2, TMEM87B, GDF11, NFATC1, CTAG1B, MAZ, GTPBP6, PTPRN2, BRD3OS, WIZ, B4GALNT4,
SHANK3, CHD6, CFAP410, NRXN2, BEX2, KLK6, POLR2J3, TMEM253, SLC39A13-AS1, PANX2, PCBP3, LRIG1, CACNG6, RAD21L1, ZFR2, USF2, ASMTL, DCHS1, CHTF8, DERPC, NCAPH2, SSC5D, TRPM4, ZNF846, RAB3B,
LOC102724428, EEFSEC, RSRC1, PAOX, ELF2, ADCY6, PPP3CA, ATXN1, ETF1, PER3, PATZ1, CHCT1, TCF3, KCNJ4, ALKAL2, CHKB, MAP3K9, PHF23, MAPK3, PRSS33, KLHL26, SRCIN1, ZBTB2, UBQLN4, TFDP1,
GNG7, AGPAT3, SCYL1, TNIP2, SYNCRIP, MTRR, PITPNM3, TAOK3, CTDSPL, CACNA2D3, ZIC2, CLTCL1, ASAP3, SLC15A3, C1D, PRR20E, HNRNPC, KMT5B, UNC13D, SHD, NOTCH2NLB, CSNK1D, FIGNL2, WDR81, RCOR1,
RORA, RAB40B, MYO1E, WNT6, FMNL3, AEBP1, DHRSX, UNCX, EDF1, CLASP1, FBXO36, CRLF1, CDYL2, BAIAP2, HOXC10, USP49, POGZ, SYCP2, SLC75A1, NPIPA8, DPEP2, ILRUN, GPR153, ELFN1, ZNF480,
MMP23B, SEL1L3, RASGRP2, RGS9BP, IQANK1, CHST1, ZBED1, SHROOM2, SLC25A23, HMGN1, LGALS12, TCF7L2, UBE2Q1, TMEM59L, PRKAR1B, SEC16A, USP12, RUVBL1, TRIM6-TRIM34, CBX4, SSBP2, LONP1, NALF1, PDGFA, IGSF3,
LARP4B, GPR143, CACNA1H, COL6A1, ZNF787, GRID1, BRD10, KCNQ3, ANKRD44, MERTK, TXNDC5, MAOA, SCUBE1, AHDC1, FBXW4, CYP27C1, GALNS, CBX2, ATP2B4, HSPG2, CERS1, LRFN1, KCNN4, TMSB15C, FAM9A,
ABL2, ASH1L, UBL4A, ATXN2L, ADGRB1, OLFM2, JAZF1, LAMC1, PITPNA, GPR173, ZNF71, STRN4, SCAMP2, COL18A1, MAP2K2, KANSL1, ZBTB18, SHC2, RPH3AL, SAP130, MSTO1, MAP1LC3B, NBPF10, SMIM1, GPC1,
ZBTB20, KCTD9, RBFA, BRD4, IFT25, ORC4, ZBTB22, MAP3K12, FBXL16, CMIP, SOX1, LRRC75A, ANKMY1, PACSIN2, LOC102724560, TOR1A, SHISA9, CDKN2A, KCNH2, HELZ2, NRCAM, HCN2, AXIN2, NOTCH3, PRKCA,
ATP4A, MARCHF9, FAM131B, CNKSR3, DNMT3A, SETD5, RPS6KA3, SEMA6B, KCNB1, SYNGAP1, OTUD7A, FLRT1, FNBP1, GAL3ST3, SUN1, MAGEA1, MCF2L, CHST9, NMT2, NOTCH1, ISYNA1, ZNF768, PPFIA2, TRERF1, NUCKS1,
SCO2, CYTH1, VIPR2, NONO, BCL11B, UBIAD1, SMAD7, TMEM132B, HSPA1A, MED16, SCAI, XPO1, RAPH1, TNNI3, GKN1, DMRTC1B, ANKRD13B, KLF10, DCAF5, RIMS2, IGLON5, SAMD1, SP3, PLAG1, ATP6V1E2,
TOX3, H4C15, ASPG, CT45A8, HDHD3, CASKIN1, ADCY9, H2AB2, POTEF, SMARCA1, SPTBN1, AP1S3, CTAG2, STK32A, ATXN10, LY75-CD302, NOL4L, CTXN1, MRC2, ZBTB12, FBXL3, SEMA4D, ZSWIM9, DSC3, NLRP3,
ACVR2B, PPP4R1, LRRC42, ELFN2, CAMSAP1, ANHX, RCAN2, PNCK, TDRP, IRF2, SNTG2, GATD1, PARD3, ADGRL1, TMEM200C, ENAH, PRICKLE1, PEBP4, MMP24, CDH15, ARF3, HDDC2, SMIM10L2B, VPS9D1, B3GAT1,
ONECUT2, TMEM255A, TSTD1, BMP2K, DBN1, PNMA6F, NCOA3, GALNT9, ARL4C, UNKL, RHOXF2, USP22, UBXN6, SLC17A7, ARHGAP35, PLEKHA7, PXDC1, CSNK2A2, PRDM12, TEAD4, DOK7, TGFBRAP1, CORIN, PSD2, CLCF1,
FLT4, NSD3, ANKRD36B, PPP1R1A, HSD17B14, ISM1, TAF5L, TMUB1, CDH2, FAM171A2, DUX4, EHMT2, AKT2, COX6B2, HMGA1, GPR161, CACNB1, DOCK11, FRRS1L, KCNJ11, ALS2CL, RNF157, BEGAIN, IRS1, MECOM,
TMSB15B, GLB1L2, E2F8, ADAMTS16, COPZ2, PRRT4, DDX19B, AARS1, TCFL5, SPDYE10, PHIP, HRH3, ZNF629, KHSRP, DNAAF3, PHF13, MAPK8IP2, TVP23C-CDRT4, MAPK11, NFYB, LOXL4, TULP1, TMEM271, KIAA0930, SH3PXD2B,
CERS6, ITGA5, URB2, AKIP1, DENND2B, RBMS1, GIT1, TMC4, ASAP1, PSME4, SPPL3, MYBPC2, MAD2L2, WIPI1, LYPD2, LGR4, VEGFB, ZNF395, SUMO2, WIPF1, FOXO6, RCAN1, FAM171A1, AKT3, ZBTB9,
H3C7, SH3D19, NXN, COX6A2, AMFR, DCDC2C, TCEA2, SAMD4A, ARHGAP21, SALL1, PIEZO1, CDON, SCRT1, AGRN, SHISA6, FAM89A, CPNE7, DRC4, TRPM5, KCNQ1, PLPPR3, NCALD, SLIT3, ABCD1, USF3,
DUSP16, KCTD11, SLC22A23, MEGF6, FAM217B, PXMP2, CREBBP, KLF15, AK3, ABHD12, GDNF, DYRK1B, CACNA1S, CCDC40, SHOX2, CFAP20, MCRIP1, STARD13, BRD1, SYNE3, RRBP1, LARP1, MAPKAPK2, EOLA1, PCDH1,
RSPO3, INSR, PKN1, SEMA5A, ID2, TPPP, SHANK2, NCOA2, BICDL2, HPN, EGLN3, LMF2, FOXP4, SH3BP4, KIAA1958, PMEPA1, GNG4, FBN3, SLITRK2, XKR4, CCNI, ARL8A, SPRED3, RARRES2, NAB2,
HOXB9, ARFGEF2, MYO18A, CBLN1, UBE2M, RPUSD1, FSTL1, REV1, ZNF524, MYL9, KCNH8, GNAQ, CYTH3, SHB, C1QTNF5, DLGAP3, PXDN, GNPDA1, GINS1, MRPL30, ACYP2, RTN4RL1, DDX6, SMKR1, DGKE,
SKIDA1, CFAP90, RHOG, CRTAC1, RET, ZHX1, DPEP3, IL11, ZNF592, CYRIA, MEMO1, METTL27, ZNF784, PDS5A, CCNQ, LAMA4, RHPN2, DPYSL2, PNMA2, LCORL, LOC390937, ELMO1, DLK2, ATOSB, YBX2,
DIPK1C, LAMA1, CDK4, FOXP1, PTPRN, KDM1B, TPMT, FADS6, MEX3D, PNMA6E, CHCHD7, RASSF2, MEX3B, SYT13, PRKAA2, PLPP3, FEM1C, FGF21, HAND2, LRRC4, FAM219A, KPNA1, EZH1, CEP170B, PHF21A,
RTP3, SCX, CDK19, LNX1, LY6H, NRAS, PAXIP1, NPAS4, CPSF7, SDHAF2, SDK2, RRM2B, NTN3, BATF3, STAU1, GNG12, PNPLA3, HES6, WNT10A, NRG3, GRIN2C, DLG5, HNRNPA2B1, FBXW7, FBXO44,
NEFH, NTRK3, PKD1, HDGFL3, DCUN1D2, TSPY10, PYCR2, CD209, DENND1A, TAL1, ANKRD50, SOX18, GPR155, VANGL2, PIP4K2B, MBOAT2, RARG, NR3C2, TCN2, PES1, COG1, KMT2D, GGN, RAB11FIP4, STX6,
ST20-MTHFS, QTMAN, ABI1, USP34, DUSP4, ARGLU1, NCKAP5L, DENND4A, ELAVL3, RGS17, ANKRD36C, MARCKSL1, POU6F1, STK39, CHST15, KATNAL2, KNDC1, ZCCHC24, KDM5B, ZYX, TMEM240, NGB, NUMBL, BCLAF3, SEPHS1,
UNC79, BTBD7, DAPK3, HYOU1, DHX15, FGF19, PCBP1, KLHL22, PRDM10, THRB, ATL2, LHX9, USP48, ANKRD33B, PAX7, GAB2, GRB10, SIX4, RBFOX2, MBD1, WDFY3, IFT81, JPH1, ZNF652, ELF4,
MYCBP2, RBM24, ELL2, NME3, PHF21B, MED13L, CADPS2, ACE, SYT5, IGDCC3, MSL1, ZFP36L1, MEGF8, HOMER3, LMNA, JAKMIP1, LRRC3, CLOCK, OGA, STX2, SNX33, PRKCZ, ULK4, MTA3, HCST,
ESRP1, FBRSL1, LRRC27, NXPH4, KMT2B, SLC25A25, DOCK6, TLE5, ATP2A3, TCL1B, AGPAT2, PHF2, BCORL1, CELSR3, ATP2B3, SLC6A9, SPPL2A, UBE2R2, ACTN1, MAX, ZNF316, FUT1, DSCAM, PALM, COPS7B,
DENND4B, LRRN2, SBK2, LPAR2, BNC2, FOXP2, KCNMA1, RRAGD, FXYD7, ULBP3, HNRNPUL2, NANOS1, MMP17, CBX6, HOMER1, LMNB2, FZD5, ADAM11, PLIN4, HNRNPD, ARHGDIA, NKX2-1, SDC4, SDK1, DACT3,
ADAMTS8, RELN, RHEB, SMCO4, VEGFC, SDC1, UPF2, LHX6, FARP2, FHIP1A, ANAPC4, RASA4, RASA4B, ZEB2, IQSEC2, BLACAT1, SLC9D1, ADAMTSL5, FAM168A, PCSK1N, TMEM215, CHRFAM7A, PPIP5K1, LRP6, TLCD2,
WNT3A, PCBD1, SORCS2, ATP8B2, CASZ1, VCY, MARCHF6, REEP6, CIMIP3, PCGF3, LRATD2, SLC12A7, SEMA4G, POTEB3, SOCS1, SLC26A1, TMEM256, RGS12, SLC6A4, ZNF148, HUNK, PRSS35, PRDM8, EPOR, ACAN,
ST8SIA3, ZNF274, TMEM130, DIDO1, ASIC4, YWHAE, STX1A, SMARCD2, CHD1, HOXA4, GPSM1, CLSTN1, FXYD5, TAF9, AK6, SCARF2, ADCY7, PTCH1, FKBP8, SMIM44, EPN1, RHBDF1, PLEC, EZH2, SCAF4,
SLC43A2, TMEM141, BID, BACH2, POMGNT2, ZFP36, AMZ2, CAMK2G, COL11A2, ATP9A, TRMT61A, OGFOD3, NPHP4, KLHDC3, NTSR2, SOX15, RPS6KA5, BNC1, CADM4, PRSS51, EFS, POU2F2, FKRP, MEAF6, XKR7,
MZT2A, TXNL4A, EDIL3, SH2D5, TMTC4, GPBP1, RIPOR3, ATRX, CHD9NB, DLEU7, TFEB, JAK1, HMX3, ZFYVE1, TCEAL6, ASPNAT, EPPK1, ZSWIM6, DLGAP4, HTR1D, RABEP1, MXRA7, TJP1, AIFM3, PARD6G,
TSSK3, ABO, DKK3, NTN4, GEMIN7, EMD, PBX3, ABR, PGBD5, EPB41L2, VKORC1L1, RMI1, DEDD, GNG13, KCNK13, ARMCX2, INPP5A, TSEN34, PTGIR, ZNF521, HAUS7, AGPAT4, MELTF, MEX3A, IGFBP4,
HDAC9, CDV3, SV2C, SBNO1, SPTSSA, STK32C, ZNF703, SIM2, CPLX1, PSMD13, SIRT3, TMCC1, CDC42BPB, STON2, RING1, DCUN1D3, ERI2, HHIP, SLC6A3, NEMP1, ATXN3, MFAP4, PURG, LINS1, NAIF1,
SP4, ERFE, BCOR, PLIN3, CNTN4, FLOT1, DBNDD1, IRX3, CYB561, KCTD7, RNASEH2C, DOP1B, WDR59, LAMA5, AK8, ANK1, SPIN2B, HEXD, HIP1, CD99L2, LPAR1, SEPTIN6, TFE3, XYLT1, RALY,
ICOSLG, CALY, SYTL2, SULT4A1, KLF13, HID1, APBA1, DNLZ, ZNF337, FRMD3, RGS19, OPRL1, AMDHD1, IRX4, KMT2C, PCYT2, MYZAP, FBXL14, S1PR2, SAE1, NPAS2, MRPL38, MAFA, HTR1A, PTPN3,
PALM2AKAP2, PTBP3, SLC24A3, IRF2BP2, KDELR2, ADAMTS7, DUOXA1, WDR86, TMIE, GRIFIN, C2CD4C, NRTN, UBTF, DNAH2, TBC1D16, TNS3, MYO9A, MBD5, TMCC3, IGF2BP2, KIF21A, KLF16, NAPSA, SIX5, TIGD5,
DGKI, C3, LAMTOR3, DIP2C, RNF103-CHMP3, INO80D, NCBP3, FRMPD3, YWHAZ, PLCB3, WNK1, RBFOX3, DUSP7, MFSD12, ARHGEF11, POU3F1, HES7, EHBP1L1, SCT, NNMT, BRF1, ROGDI, AMER1, TSHZ2, KLF12,
SAMD14, CTDSP2, MAB21L4, ZBTB7B, JAG2, ELL, FYTTD1, WNT7B, IRX1, PPIE, TTC9, CNIH3, DOCK9, RAB20, A4GALT, HR, KIF13A, SLC6A20, PPIC, FXYD6-FXYD2, GSAP, POLE, TJP2, CT45A7, NFKBIE,
C1QL4, CNN3, LHX4, LMX1B, OLFM1, LSM14B, ARHGAP39, MAGI3, NEXMIF, DHCR24, PAQR7, PLA2R1, SGCB, NTF4, SPTAN1, KLHL14, F13A1, CYBA, MOGAT1, ALX4, SNAPC4, ADGRB3, MIS12, METRNL, ACVR1C,
HOXC8, BBLN, WNT7A, IGFBP6, FOXJ1, LRRC45, RBM4B, NDE1, MARF1, GRIK3, SLITRK4, SCN3B, ENO3, NUDT3, DEAF1, ZNF496, PEMT, ST6GAL2, APOLD1, ZDHHC11B, SLC35B2, ERAP1, MDGA1, SMURF2, KCNIP2,
GUCY1A2, CD24, LRRFIP1, USP6NL, CHRM4, FAM241B, MAP3K1, NCKAP1, FBXO41, MIXL1, NUMA1, SOX9, EIF3J, AQP5, LINGO1, CRTC2, SLC41A1, TSEN54, FAM120A, UBE2S, DNMT3B, HSF5, TNFRSF25, COL5A3, TNFSF12-TNFSF13,
SUSD6, FGR, TRIM3, SH3GL1, SIK3, PHF10, KMT2A, L1CAM, MYO10, OPRK1, TCEAL5, PPAN-P2RY11, ANKRD28, RAPGEF1, SYNRG, PRKRA, PJVK, PDGFC, CUX2, ZZZ3, TMEM184A, KCNH4, SLC4A11, IGF1R, CYB5R3,
UBTD2, SLC38A2, B3GNT9, EGFLAM, C2CD2, PITPNM2, TMEM18, SP9, MANEAL, NDRG2, CACNG7, ATP5PD, NOL4, GJA4, ZBTB7A, SFMBT1, RAPGEF5, MCTP1, RHOD, SLC9A7, POLR1D, LRP8, BARX1, DDN, HDAC5,
MAFG, TMED1, NRBP2, RNASE10, PRSS56, IER2, STX10, WRN, ARID4B, INSYN1, SORCS3, SIN3A, MRGPRX3, SELENON, DERL2, SV2A, NGF, PGAP3, FBXO3, NFX1, TTC9C, FAM240C, WDR1, CDH22, KANK2,
FBXL15, CASTOR2, ANXA6, VDAC1, CDC42BPG, RICTOR, ARFGAP1, TNFSF4, FAM193B, RNF208, TMEM160, RBM14-RBM4, GPRIN2, KIAA0753, TXNDC17, SHMT2, STK40, PYCR3, CRYGN, TMEM187, CDK18, SNAP91, SLC25A37, CSRNP2, FAT3,
YWHAG, KPNA4, FOXO3, TEAD3, RALGDS, LLGL2, PPP1R35, HSF4, CHKA, TCF19, CACNA1E, CCHCR1, GNA13, SHISA2, TNFRSF14, GPRIN1, EEPD1, IRF2BPL, DTX1, FAM78A, TMEM114, HDAC4, BICD2, HRNR, HBA2,
RIMS3, ATP5F1D, R3HDM2, ELOVL7, SSX2IP, MAPK12, CASKIN2, THNSL2, ATXN7L3, DCAF1, PIM2, SPATA2L, COLEC12, TSPAN9, ANKRD11, NABP2, DLX6, NCOR2, RAB35, RAD21, UTF1, CRLF3, LILRA6, UFSP1, GDPD5,
SP7, DIRAS1, UBR5, ZNF367, AP3D1, LAMTOR2, MTCH1, YES1, GIGYF1, KCND3, CCDC85C, SBF2, DOK4, TRPV4, POLR2J, ERCC2, GPR162, OC90, TUBA4B, ZNF384, CEP57, BRD3, ZBTB17, ZFPM1, RNASEH2A,
MEIS3, GALP, TMEM275, KCNK9, MED26, PPP1R9B, CORO2B, CXCR3, SLC12A4, TEX22, NCAM2, NYNRIN, DGCR6L, ABCC8, SPAM1, MPP3, ANPEP, CAPZB, EPHB2, CDKN2D, FAM110C, RFFL, MELK, LY6L, PRPS2,
LARP6, C1QTNF6, GFPT1, TMEM61, CHST14, PITX1, SOWAHB, NKX6-2, PCSK7, STAU2, GLS2, ARFGEF1, E2F2, SPIB, ADAMTSL4-AS2, CAMK1D, CCDC3, TSC22D4, LRRC3C, TTC7A, TELO2, PHGDH, GYS1, APP, PNMA5,
HACD1, USP13, HCFC1, MEIOC, DENND2D, ATP6V1A, ELOB, TSPAN14, LRP12, HMGB2, ERICH6, ZFP92, EGFR, VAV2, PRXL2B, RIMKLA, KCNQ2, SCAPER, TRIM33, SRSF4, UBL3, VEZF1, SEZ6L, CCDC158, TMTC1,
CPNE2, KRABD3, TIPE1, TCAF2, CDC34, NPFFR1, ZSCAN29, SOCS3, DPYSL4, ZFR, HJURP, FLNC, CARD10, PABPC1L2B, RBPMS2, FBXL8, HERC3, PTGER1, DAXX, ARHGAP30, SRRM4, RASGEF1A, PHYKPL, MMP16, RUMY1,
LATS2, SPIN3, SS18L1, PEA15, RAVER1, PRICKLE2, PGAM4, TRAM2, SLAIN1, TIMP2, ZNF260, HNRNPR, DZIP1L, CDC42EP4, GOLT1A, MTA2, PRKCE, RPL15, PKN2, RASGEF1C, SLC44A4, HIC1, FUT7, RFX4, SNAP29,
CPNE1, MAP3K5, LYNX1, CFP, SPI1, EBF4, KLK1, ASMT, TONSL, KLHL5, EVA1B, CCND1, TSNARE1, FOXA1, POLK, RAP1GAP, TFR2, HS6ST1, WASF1, PRAC1, CBX1, STON1-GTF2A1L, IFT46, RAD17, SALL4,
HSPA1L, NAPB, KCNA7, TRIB1, ZMIZ2, FOXL2, GRIPAP1, PCSK4, MUC1, CT45A10, CREB3L4, ABHD17B, RNF130, LTBP3, MYORG, USP54, PKMYT1, SEMA7A, HSPBP1, CEP55, BCL3, TMEM120A, ZNF644, DPCD, STX5,
RAMP3, MRPL41, PIANP, RELA, TTC9B, ST3GAL1, LRRC23, ANKS6, TUG1, PFKL, MLXIPL, STYK1, RIMS1, B4GALNT1, OPTN, MSRB1, TTC21A, HES4, CEND1, EFNB3, SLFN11, CACFD1, NBPF14, ZDHHC20, KDM6A,
PEAR1, LCN6, GFI1, ABCB10, ADAM10, SLC25A1, MED22, NUFIP2, GALE, RFX8, TEDC2, TBX18, AKR1B10, ICAM5, RAP1GDS1, ELOVL6, POLR1A, BAZ1B, CNRIP1, ERRFI1, FNDC4, FBXO46, GRM2, SEC14L3, AP2A1,
WNT11, SMIM17, GAREM1, TAMALIN, COBL, RELL2, TMBIM6, GAK, NRIP1, SYT2, PRELP, NKAIN4, FBXL13, MTA1, HCN4, PKDCC, NFE2, COPZ1, DOCK10, AMOTL2, CKM, LRRC75B, ASPDH, JOSD2, SOAT2,
SNRPD2, UBE3C, DUSP8, TMEM116, NINJ1, INA, REPS1, DSTYK, PPP1R1B, ELAVL1, ARPIN-AP3S2, DOK5, FOXJ3, OCA2, ANKRD40, SLBP, METRN, WAPL, RRAGC, PRDM4, TVP23A, MEF2D, LRCH2, TMEM200B, PROCA1,
DVL1, CD99, DNM1, SLC7A1, TCF20, PIK3C2B, SYDE2, NFAM1, ADCK2, CELF3, MAP4K3, KCNH6, CIZ1, DYNLT1, SLC17A5, SRRM5, DOK6, ZNF385A, CD58, KCNG3, SOD2, LRTOMT, LRRC51, LHFPL6, IGF2BP1,
EEF1A2, MAG, RFLNA, PDZD2, FBXL20, LLGL1, NTNG2, GMIP, NR4A2, SPG7, IFI27L2, CTTNBP2, OMA1, MYO19, HNRNPL, POC1B-GALNT4, BPTF, AUTS2, SYCE1, TKT, NMNAT2, FOXL2NB, ASPHD1, FN3KRP, TRIM8,
BRCC3, MTUS1, ZNF318, APOE, AIM2, NHSL3, CRHR2, TOX2, LMCD1, HSD17B4, PDE2A, COL7A1, ABHD11, TMC6, ERCC8, NDUFAF2, MMEL1, COL11A1, NFRKB, CDK13, TCERG1L, ADM5, YY1AP1, RAB11FIP2, TLR9,
CDC40, CEACAM4, KCNH3, LIMD2, CACNG2, CHCHD10, FGD5, QSOX2, FAXC, BCL6B, SLC32A1, GPANK1, USP35, MACROH2A1, CLIP2, AGO2, GSK3B, STN1, P4HA3, DLL3, NKD1, NFKBIA, ASCL2, PLCD1, B3GALNT2,
TET3, SYT6, TIGD2, FAM13A, SYT15, RAX2, HS3ST5, MTMR12, MBNL3, TENM4, RGL2, UBE2G1, SNX32, UNC5A, STX1B, GAD2, PABPN1L, ST3GAL2, H2BC6, MROH6, COL8A2, SUMO1, XKR6, CACNG8, SPNS2,
TBC1D9B, PHLDB3, HARBI1, PPM1J, GOLGA6L22, GIPC1, RRAD, HDAC3, SLC16A6, VSIG2, BGN, ERLN, TBC1D4, MSH3, INHBB, SLC39A3, NAA50, DHFR, SLC41A2, DTNB, EGR3, RUVBL2, TLE1, SELENOW, CHEK2,
MINDY4, SRMS, AP2S1, PHF12, TSPAN7, UCK1, UBTD1, VSTM2L, ALYREF, SERINC5, RAX, PARP3, GPR68, FGF22, FST, PRR36, PPP1R3E, RAB29, PNKP, NOTCH4, NLRC5, INSM1, SLC7A14, APEH, TMEM151B,
ENTHD1, TNFRSF4, MOGAT3, TSPAN2, BEAN1, TGFB3, LGI3, SFTPC, LGI2, SDC3, GNL1, NEDD8, NEDD8-MDP1, LAD1, PYGB, YAF2, ANKRD34B, LPCAT4, ZNF605, CHFR, WNT4, GGTA1, NPPC, TXN2, STRBP,
KCP, TMEM44, CCDC166, KAT2A, AKAP8, LMAN2L, SLC24A4, PRKAG2, DLK1, ENO1, ZNF598, CAMKV, CPAMD8, MSANTD2, ZNF16, ADRA2C, FGFR2, ALKBH2, CHST3, HDGFL2, GLIPR1L2, FAM174C, LTBR, CCDC92B, COL4A3,
VSTM4, NPC2, CHSY1, CENPT, H3C13, CASK, GNPNAT1, TNFRSF13C, MPRIP, OTUD4, SYP, FGFR3, ANKRD60, ZCCHC14, ZNF236, TEX2, SLC25A5, SLC45A3, TMEM243, TM9SF3, LRIG3, TGIF2-RAB5IF, GATA5, PUSL1, SPATA31A6,
ADAMTS17, ERLIN1, MAF, KCNK17, GMFG, WASHC1, USP9X, SYT7, AJAP1, PIK3R1, SCAMP5, PFKFB4, WRNIP1, SGCE, TENT4A, NLGN2, ASTN2, EMILIN3, ANKRD16, UNC119B, DRP2, AKAP5, ASIC1, ARHGAP9, CIMAP1B,
PLPPR2, STAC2, PRAG1, RNF228, SYT3, CLPX, SACK1H, MAPK9, MYBPH, RSF1, ENTREP2, FKBP1B, MMACHC, TRIO, ZNF83, BTC, NAA38, SH2D3A, P3H3, EPS8L1, CTIF, ATF6B, NETO2, RMND5A, BLTP2,
COL8A1, GLI2, SHTN1, PYGM, UXS1, ZMYM3, MFHAS1, DICER1, DDTL, OSR1, SLC18A3, MICALL2, GPR139, KIF21B, ATG12, UNG, GADD45B, PRKCB, DMTN, DESI2, KCNC2, HOXC13, LCAT, HLX, LRRC37B,
SERF2, MAGEA3, PPP1R14B, LGALS7B, APCDD1, EIF2AK2, KLK5, PLEKHH3, SLC2A4RG, SAR1A, SLC38A8, FNDC5, BRSK2, ID4, ZDHHC21, SLC10A3, FGF3, PLXNA2, ZBED4, TMEM88, SOX8, MTNAP1, CARD11, NEUROG2, ZNF697,
PML, CTNNAL1, LYL1, MIER2, GPR3, IRS2, SLC4A7, SOWAHD, TTC6, KCNA3, FBN1, PSTK, OSBPL7, POLR2E, SLC1A2, RAB6B, COLQ, RCC2, HGFAC, ABCF2, TEC, ABCC4, VEGFA, ATP2B1, SMAGP,
EDA2R, IBA57, TOX, MATN2, EPB42, PPP2R1B, BHLHA15, NKAIN2, PKP3, FYN, FOXF1, ENTPD2, SPRN, MKNK1, MOB3C, OXGR1, LRWD1, ZNF653, PLXNC1, TSHZ3, EFHD2, SMG1, ADA, FAM236C, LBHD2,
DIPK2A, GALR2, MN1, VAMP1, PTPRS, UNC93B1, WEE2, DENND11, SMAD2, GMPR2, SPOP, SLC12A8, CSK, PPIL6, UXT, SLC29A2, CPXM1, RHOC, QPCTL, GMPPA, HOXB4, HACL2, CATSPERZ, TRPM7, CCDC88C,
CEP43, ETV3, SERGEF, ARHGAP20, SLC25A22, ATG4B, THAP4, KIAA1614, SLC20A1, INTS12, UBE2N, USP36, LOXHD1, URGCP-MRPS24, NHSL1, PTPN7, GPNMB, PWWP2B, TMT1B, TMEM54, HELZ, TOLLIP, CLDN9, MLLT3, IQSEC1,
DEFB124, PELI1, ZFTRAF1, VPS54, PRIMA1, DGKZ, SLC25A29, ADAM8, CYRIB, DNMBP, NOXA1, ITPK1, DENND2C, NTAN1, COL4A4, PPHLN1, FNIP2, THAP12, GVQW3, MYCL, CHRND, PICALM, CLIP1, CHRNB4, TMPPE,
GLB1, HNRNPLL, HNRNPA0, PIP5K1C, NPW, PANK1, HS3ST6, HACD2, ANKRD63, TENT5A, NAV1, ZNF808, MKKS, SUZ12, THSD7B, MNT, TNS1, PEG10, GRIK5, FBH1, HP1BP3, HYAL3, NAA80, ACOT12, DCBLD2,
RFPL2, ONECUT1, SLCO5A1, TAF10, GLTP, IGSF9B, NBEA, AFAP1L2, EPB41L4B, TMEM265, ADIPOR1, NT5DC3, NCDN, AFAP1, CDC42BPA, CHIC1, CLPTM1L, RNF126, MRPL40, MMP11, KREMEN2, LMTK1, NIPSNAP1, TLX1, DDX3X,
TRIR, PRR12, NOVA2, PWWP2A, GRIK4, FAM169A, EP300, WDCP, PTGR3, SCAF1, TRA2B, DAGLA, FOXC1, ACADVL, FASN, CCDC102A, RTN4RL2, HOOK2, EIF4E1B, SNCB, MSI1, BRD7, MKRN1, CCDC38, ARCN1,
LARGE1, ZC3H7A, USP24, IL2RG, CDCA2, DMPK, PTPMT1, ELOVL2, KDF1, SPATA31A7, SPATA31A5, GATAD2B, EPHB4, FAM81A, MMD2, PROC, PPP6R1, DHH, PAXX, CBL, IFITM5, ASTL, H3-3B, TMPRSS9, TEX54,
SLC35D3, MSL3, PANK4, NHLH1, SYN2, RNGTT, MYH11, HRC, MYDGF, TFAP2A, SCN9A, ADD2, EIF4E, B3GNT7, ACTRT3, GCNA, DNHD1, ATRAID, MARCHF4, BCAM, SOX13, ASPH, P2RX5, FANCB, MOSPD2,
SLC34A3, SMPD3, PRDM6, CSRNP1, RASAL3, GGCX, FOXD2, ABLIM1, AK7, RTBDN, FZD7, LHX3, TUBA1A, TUBB4A, LEF1, MDK, RBM15, CDK9, RNASEH1, STOML1, SNAI1, RALGPS1, SH2D3C, PHLPP2, OBSL1,
CLDN7, ADCY8, SAP30L, RPL7A, ADCY4, SLC52A2, RALGAPA2, DUSP13B, KIAA0040, FBL, SLC22A16, LCN10, CPT1B, DDI2, NIN, NIPBL, KCTD10, UBE3B, PATJ, SERTAD3, TEX9, C1QL1, CDC25B, CENPB, CSRP2,
SLC7A10, PBX2, ALKBH4, CCM2, BTBD9, PSMB10, SESN1, CEP57L1, DMRTA2, SLC48A1, SIX3, HAPLN3, MYO5B, NKX3-2, CERK, JRK, SLC7A4, CALM2, EPHA2, CDK17, RBX1, INPP4B, HEYL, TPTEP2-CSNK1E, ARL3,
SFXN2, NT5C2, COMMD7, POLR1B, TPM2, PDZD4, SH3KBP1, TTC39A, F3, SMARCC2, ELMOD1, FGF18, SYNDIG1L, SLC22A15, EHD2, ADCYAP1R1, DRC5, ANKRD13D, FRS3, TOMM6, WNK3, LGALS9C, ASAP2, LRPAP1, PLXNB2,
NBPF20, RRP9, DDHD1, OTOF, KCNK10, SNX4, STK24, SLC7A5, WNT9A, DUOX1, CCNK, CCDC57, CNOT6L, SETD1B, BAK1, NF1, NDUFAF6, MYLK3, PANK3, IFITM10, SOX5, ELL3, DNMT1, FAT1, PYGO1,
SNED1, PLAGL1, EMP2, LRRC14, TMEM175, GJD3, FLT1, TREX2, ATG2A, BAZ1A, FLII, NDUFAB1, NPIPA6, PPP2R2A, UBE3A, AKT1, TP53BP2, CC2D1B, WRAP73, DCLK1, MMD, SIRT6, LKAAEAR1, RANGAP1, SIVA1,
EML2, BAD, RRP12, NECTIN1, TRIM46, DHX33, CEP104, PCLO, MAGEC2, ZNF77, KRT18, HEY1, PDF, PHF7, RFTN1, CENPV, LEMD2, PEAK1, ZFP36L2, KCNQ4, CDKL5, FZD10, HCN3, RGS10, CCER2,
NPTX1, ASCC3, PDLIM1, FOXK1, HCN1, KLHL11, MAP1B, CIAO3, FAR2, COMMD3-BMI1, KIAA0319L, EPS15L1, HUS1, NKX2-4, PUS1, SEC63, PRRT2, NAP1L1, SNTA1, IGFALS, WNT10B, ZFHX3, EXPH5, MTCL2, RFX7,
PTPRG, NALCN, BIRC6, CCZ1B, CLINT1, PLEKHA2, GPR132, LYNX1-SLURP2, B4GAT1, TARBP1, PRRC2A, SIGIRR, CERKL, NEUROD1, DARS1, PMF1-BGLAP, STMN1, MFSD6, DRC11, FAIM2, BMP7, GRIP2, SCRT2, HDAC7, DGKD,
GCAT, TFPT, IL27RA, TPPP3, LSM5, AVL9, EIF6, OVOL2, ANXA11, ZFHX2, DNAH3, PLCB2, GRIN2B, SOBP, HMGA2, DISC1, RBM12, HDAC8, CD55, MBOAT7, MED13, LIN7A, BTBD2, LRRC8B, CCDC88A,
ZNF827, RILPL1, INTS3, RNASET2, CORO6, KRTAP10-11, SPOCK3, AAMDC, TSPAN32, RAB15, SAMD10, KRTAP10-12, ADRA2A, ADGRA3, NACAD, BAHD1, RBM26, LMF1, JAM2, CRABP2, TSPAN13, ZNF362, MACIR, GPR25, PTPN6,
IRF3, ERO1B, EXOC3L2, RHBDL1, IL1RAPL1, RAB11FIP1, S1PR5, EFNA2, TLCD3A, FBXO17, ART5, FTL, REL, DAND5, GID4, YPEL4, VPS26C, NR4A3, GPR52, ADGRB2, VAMP8, KLF3, ZNF625, YPEL2, UNC119,
TAPBPL, WHRN, MARCHF5, ATG16L1, BCL7B, TIMM29, LILRB2, TCEA3, MYOG, EDN3, BAIAP3, ARHGDIG, NUP153, GTPBP2, MAD2L1BP, AHCTF1, FBP1, MYH9, CABP2, FXYD3, IFFO2, SLC12A6, NTAQ1, ZNF513, ADAM33
